PMC10247733-41408 2023 863 MOESM2 ESM.pdf-358-ONECUT3 ONECUT3
Homo sapiens, Enrichr library Rummagene transcription factors

Study: PMC10247733
Set type: gene sets mined from supplementary tables of open-access papers
Resource: https://rummagene.com/

Genes (39):
OR10A5 OR10A4 OPN1MW3 OPTN OR10H5 OR10A6 OR10G4 OPN1LW OPRD1 OPA3 OR10G9 OR10H2 OPN3 OPA1 OR10A2 OPN4 OPN1SW OPRL1 OPRM1 OPRK1 OR10G2 OPLAH OR10G8 OR10AD1 OPN1MW2
OPN5 OR10H1 OPN1MW OPCML OR10C1 OR10G3 OPTC OR10AG1 OR10G7 OPHN1 OR10H4 OR10H3 OPALIN OOEP
